# Increased Circulating Total Protein Level MP:0005568

Organism: Mus musculus
Source: Enrichr library MGI Mammalian Phenotype Level 4 2024
Set type: genes associated with a phenotype
Resource: http://www.informatics.jax.org/

Genes (88):
Abcd3, Acvr1, Ajap1, Akr1b10, Aqp1, Aqp3, Arhgef2, Arhgef4, Arpc1b, Atg7, Avp, Bscl2, C1qc, Cpb1, Casq1, Cav2, Cd276, Cdh4, Cep135, Cog6, Cplx4, Crh, Cxcr2, Cyp39a1, DBIL5P,
Dcaf7, Dcun1d5, Ddx6, Dmd, Dnaaf2, Dnah5, Dnajc30, Dpm2, Dsg1a, Duox2, Duoxa2, Eftud2, Eif3k, Fam163a, Fam53a, Fas, Ferry3, Fgf2, Fgf20, Fndc7, Gemin4, Gse1, Gtf2a1l, Gys2, Hbs1l,
Hs3st3a1, Ift43, Irf8, Itch, Itsn1, Kcnh6, Kctd1, Kif5c, Lepr, Lratd2, Lrba, Lsm8, Ltk, Mcidas, Nrxn2, Nsmce1, Ntf5, Pax4, Plxnc1, Ppbp, Pstpip1, Rab5c, Rhag, Rnf4, Sirt4,
Skic2, Sla2, Slc12a1, Slc47a1, SLCO1B1, Stag3, Syt17, Tm9sf4, Tmprss2, Usp53, Vgf, Vps37b, Zfp579
